Disease: age related macular degeneration 5
Species: Danio rerio
Database: Alliance of Genome Resources disease annotations
Description: An age related macular degeneration onferred by heterozygous mutation in the ERCC6 gene on chromosome 10q11.
Identifier: DOID:0110028
Synonyms: ARMD5
Parent terms: is a age related macular degeneration
Evidence codes: IEA electronic annotation

Associated genes (1):
- ercc6 (ERCC excision repair 6, chromatin remodeling factor): implicated via orthology, IEA based on ERCC6 (Hsa)
